Organism: Homo sapiens
Source: Enrichr library Rare Diseases GeneRIF ARCHS4 Predictions
Set type: genes associated with a disease
Resource: https://www.ncbi.nlm.nih.gov/gene/about-generif

Genes (200):
AC013264.1, ACIN1, ADAR, AFF4, AHCTF1, AHNAK, AKAP13, ANKRD17, ANKRD44, AP000769.1, APOL6, ARHGEF2, ARID1A, ARIH1, ASXL1, ASXL2, ATP11B, ATXN1L, ATXN2L, ATXN7, BACH1, BAZ1A, BAZ2A, BCL2, BIRC6,
BLTP1, BRD2, BRWD3, CCDC88C, CDK12, CEP350, CFLAR, CHD2, CICP14, CNOT1, CREBBP, CYLD, CYTH1, DDX17, DDX6, DDX60L, DIAPH1, DIDO1, DOCK10, DOCK11, DOCK2, DOCK8, DOT1L, EIF4ENIF1, ELK4,
EP300, EP400, EPB41, ERBIN, ETS1, FYB1, GSPT1, GVINP1, HAPSTR1, HECTD4, HELZ, HERC1, HIVEP2, HNRNPU, HTT, HUWE1, IGF2R, IKZF1, IL10RA, KAT6A, KDM2A, KDM3A, KDM3B, KDM5C, KDM7A,
KHNYN, KMT2A, KMT2B, KMT2C, KMT2D, LNPEP, LYST, MACF1, MAML2, MAP3K1, MARCHF8, MARF1, MBNL1, MBNL3, MCM3AP, MECP2, MED13, MED13L, MLLT6, MX2, MYCBP2, MYO9B, N4BP1, NEMP1, NFAT5,
NIN, NIPBL, NLRC5, NR2C2, NSD1, NUFIP2, NUMA1, NUP153, NUP210, OGFRL1, OGT, PARP14, PATL1, PBX2, PCGF3, PCNX1, PDPK2P, PHC3, PHF12, PICALM, PIKFYVE, PLAGL2, POLR2A, POM121, PRDM2,
PRKCH, PRPF8, PTPN1, PTPRC, PTPRJ, RALGAPB, RBL2, RBM33, REL, RESF1, RIC1, RNF169, RNF19B, RNF213, ROCK1, RP11-403I13.4, RP11-488L18.4, SEC16A, SETD1B, SF3B1, SFPQ, SIN3A, SLFN5, SMCHD1, SMCR8,
SMG1, SMG1P1, SMG1P3, SNRNP200, SOD2, SORL1, SP1, SPEN, SPG11, SRCAP, SRRM2, SSH2, STK4, STRN, SUPT6H, SYNE2, SYNE3, TAF1, TAOK1, TASOR2, TCF20, TENT4A, TEP1, TET2, TET3,
TOPBP1, TRAF1, TRANK1, TRAPPC10, TRIM25, TRIP12, TRRAP, UBR4, UBR5, UBXN7, USP12, USP24, USP34, USP7, UTRN, VPS13C, VPS13D, WASH5P, WDR26, WNK1, XRN1, YLPM1, ZFYVE26, ZNF267, ZNF592

Gene list: ITCH E3 ubiquitin ligase deficiency
